# distal myopathy Tateyama type

Organism: Rattus norvegicus
Source: Alliance of Genome Resources disease annotations
Evidence codes: IEA electronic annotation

A distal myopathy that has material basis in heterozygous mutation in the caveolin-3 gene (CAV3) on chromosome 3p25.

Associated genes (1):
- Cav3 (caveolin 3): implicated via orthology, IEA based on CAV3 (Hsa)

Identifier: DOID:0111191
Synonyms: distal muscular dystrophy Tateyama type; MPDT
Parent terms: is a autosomal dominant disease; is a distal myopathy; is a congenital structural myopathy
